oxidative stress resistance: decreased (rose bengal)
Saccharomyces cerevisiae S288C, Saccharomyces Genome Database phenotype annotations

Parent terms: is a oxidative stress resistance: decreased

Genes whose perturbation gives this phenotype (4):
- SKN7 (kinase-regulated stress-responsive transcription factor SKN7): null, classical genetics PMID:16862604
- TRX2 (thioredoxin TRX2): null, classical genetics PMID:16862604
- TSA1 (thioredoxin peroxidase TSA1): null, classical genetics PMID:16862604
- YAP1 (DNA-binding transcription factor YAP1): null, classical genetics PMID:16862604
